Organism: Homo sapiens
Source: Harmonizome dataset Pathway Commons Protein-Protein Interactions
Set type: interacting protein
Association: protein-protein associations from low-throughput or high-throughput protein-protein interaction data
Measurement: association by data aggregation

Genes (13):
ABL2 CASS4 CUL3 DAPP1 INPP5D MPIG6B PECAM1 PTPN11 PTPN18 SH2D1A SH2D1B TGFB1I1 UBC

Gene set: CD84
CD84 molecule. This gene encodes a membrane glycoprotein that is a member of the signaling lymphocyte activation molecule (SLAM) family. This family forms a subset of the larger CD2 cell-surface receptor Ig superfamily. The encoded protein is a homophilic adhesion molecule that is expressed in numerous immune cells types and is involved in regulating receptor-mediated signaling in those cells. Alternate splicing results in multiple transcript variants. [provided by RefSeq, Oct 2011] (NCBI Entrez Gene Database, 8832)
Link: http://www.ncbi.nlm.nih.gov/gene/8832
